Organism: Homo sapiens
Source: DisGeNET, all sources
Class: Disease or Syndrome

Score 0.3 or more (1):
PAX6

Score 0.1 to 0.3 (52):
MT-ND6, MT-ND1, MYOC, MT-ND4, NDUFA1, NDUFA13, AGXT, APOB, CYP1B1, ATN1, LDLR, MT-ATP6, MT-CO3, MT-CYB, MT-ND2, MT-ND3, MT-ND4L, MT-ND5, NDUFA6, NDUFB3, NDUFB9, NDUFB10, NDUFS1, NDUFS2, NDUFS3,
NDUFV1, NDUFS4, NDUFS6, NDUFS8, NDUFV2, OPA1, SH3BP2, TSFM, TXN2, NDUFAF3, LDLRAP1, NDUFAF4, NDUFAF1, TIMMDC1, NDUFB11, FOXRED1, TMEM126B, ABCG5, ABCG8, NDUFAF5, NUBPL, MTRFR, NDUFAF2, NDUFA11, PCSK9,
NDUFS7, CISD2

Score below 0.1, mostly text-mined (59):
EPO, OPA3, RTN4IP1, EDN1, MOG, WFS1, ACO2, AQP4, NOS2, PRPS1, MFN2, OPN4, AKR1B1, APOE, CASP3, CRP, ACE, EDNRB, EGFR, ESR1, GABPA, GSTM1, GSTT1, HGF, HMGB1,
HSPA4, KARS1, NEFL, NFE2L2, NTRK2, P2RY6, PGR, PMP22, MAPK8, PTEN, RAG1, CCL2, SOD2, SSBP1, THY1, TNF, TP53, TSHR, TULP1, KNTC1, DNM1L, OPTN, WDHD1, KIF1B, SIRT1,
MMD, TLR9, DPYSL5, SEMA6A, TMEM126A, SLCO6A1, NANOS2, GSTK1, PCAT2

Disease: Disorder of the optic nerve
UMLS: C0029132
